Organism: Homo sapiens
Source: Harmonizome dataset Pathway Commons Protein-Protein Interactions
Set type: interacting protein
Association: protein-protein associations from low-throughput or high-throughput protein-protein interaction data
Measurement: association by data aggregation

Genes (413):
ABHD12, ACOT8, ACTB, ADRM1, AFG3L2, AGK, AIFM1, AKAP8L, ALYREF, AP1G1, ARCN1, ARL8A, ASPH, ATP1A1, ATP1B3, ATP2A2, ATP5F1A, ATP5F1C, ATP5F1D, ATP5MF, ATP5MG, ATP5MK, ATP5PB, ATP5PD, ATP5PF,
ATP5PO, ATXN10, ATXN2L, AUP1, AURKB, BAG2, BAG3, BAX, BCAP31, BSG, BZW1, C1QBP, C3, CAD, CALM1, CANX, CCDC124, CCDC47, CCDC85C, CCT2, CCT3, CCT4, CCT5, CCT6A, CCT7,
CDC42EP1, CDIPT, CEPT1, CFL1, CHCHD3, CHCHD6, CHD4, CHP1, CLN6, CLPB, CLPP, CLPX, CLTA, COPA, COPB1, COPG2, COX17, COX4I1, COX5A, COX6C, COXFA4, CPT2, CSE1L, CYB5B, CYB5R3,
DAD1, DARS1, DDB1, DDOST, DDX6, DHCR7, DHRS7, DHRS7B, DNAJA1, DNAJA2, DNAJA4, DNAJB1, DNAJB11, DNAJC11, DNAJC7, DPM1, ECPAS, EEF1B2, EEF1G, EEF2, EIF2S1, EIF3B, EIF3H, EIF3I, EIF4A1,
ELOB, ELOC, EMD, EPHX1, EPRS1, ERLIN2, ERP44, ESYT2, FAF2, FAM162A, FAM186B, FANCD2, FANCI, FAR1, FBXO6, FKBP8, FOXK1, FOXK2, GANAB, GATAD2A, GCDH, GCN1, GID8, GIGYF1, GLUD1,
GNB3, GTF3C1, GTF3C3, GTF3C5, GTF3C6, HACD3, HADHA, HADHB, HAX1, HEATR1, HIGD1A, HM13, HNRNPD, HNRNPDL, HNRNPF, HNRNPH1, HNRNPK, HNRNPM, HSD17B12, HSP90AA1, HSP90AB1, HSPA4, HSPA4L, HSPA6, HSPBP1,
HSPH1, HUWE1, HYOU1, IARS1, IFIH1, IMMT, IMPDH2, IPO7, IRAK1, IRS4, KDELR2, KPNA2, KPNB1, KRTCAP2, LAGE3, LAMP1, LARS1, LETM1, LMAN1, LMAN2, LRPPRC, LYPLAL1, LZTR1, M6PR, MAD2L1,
MAGED1, MAGED2, MAIP1, MARS1, MAT2A, MBD3, MGME1, MICOS13, MLF2, MLLT11, MMS19, MTA1, MTA2, MTHFD2, NAP1L1, NDUFA13, NDUFA5, NDUFA8, NDUFAF3, NDUFAF4, NDUFS3, NDUFS7, NIPSNAP1, NOMO3, NUCLEOLIN,
NUP205, NUP93, OSBPL8, OSGEP, PABPC1, PARP1, PCBP1, PCBP2, PCNA, PCYOX1, PELO, PGRMC1, PGRMC2, PHB1, PHB2, PHGDH, PI4KA, PNKD, POLDIP2, POLR2H, PPP2CA, PPP2CB, PPP2R1A, PPP2R1B, PPP2R5C,
PPP2R5E, PPP6C, PPP6R3, PRKDC, PRPF8, PSMC2, PSMC5, PSMD2, PSMD3, PSMD6, PTRH2, RAB10, RAB11A, RAB14, RAB1B, RAB21, RAB5C, RAB6A, RAB7A, RAD23A, RANBP1, RANBP9, RARS1, RBBP4, RBBP7,
RCN2, RFC3, RFT1, RHBDD2, RPL12, RPL13, RPL15, RPL17, RPL18, RPL19, RPL21, RPL22, RPL23, RPL23A, RPL24, RPL26, RPL27, RPL29, RPL3, RPL31, RPL35, RPL36, RPL4, RPL5, RPL6,
RPL7, RPL8, RPLP0, RPLP1, RPLP2, RPN1, RPN2, RPS14, RPS27, RPS28, RPS3A, RPS4X, RPS6, RPS7, RPSA, RUVBL1, RUVBL2, S100A11, SACM1L, SCAMP3, SCO2, SDF2L1, SDF4, SDHA, SEC22B,
SEC61A1, SEC61B, SERBP1, SF3B3, SFXN1, SKP1, SLC16A1, SLC1A5, SLC25A1, SLC25A10, SLC25A11, SLC25A12, SLC25A13, SLC25A18, SLC25A19, SLC25A21, SLC25A22, SLC25A3, SLC25A33, SLC25A4, SLC25A5, SLC25A6, SLC2A1, SLC37A4, SLC39A7,
SLC3A2, SLC7A5, SMC3, SMC4, SNRPF, SPTLC1, SRPRB, SRSF2, SSR1, SSR3, SSR4, ST13, STAT1, STAT2, STAT3, STIP1, STOML2, STT3A, STUB1, SV2A, SYNGR1, SYNJ2BP, TAGLN2, TARS2, TCP1,
TECR, TFRC, THOC2, TIMM10, TIMM13, TIMM23, TIMM50, TIMMDC1, TM9SF2, TMED10, TMED2, TMEM109, TMEM205, TMEM33, TMPO, TMX1, TNPO2, TNPO3, TNS2, TOMM22, TOMM70, TP53, TRAFD1, TRAP1, TRIM28,
TTC1, TUBA1A, TUBA1B, TUBA1C, TUBB, TUBB2A, TUBB2B, TUBB3, TUBB4A, TUBB4B, TUBB6, TXN, UBC, UBE2C, UBE2S, UFL1, UQCRC1, UQCRC2, USP7, VAMP3, VAPA, VAT1, VCP, VDAC1, VDAC2,
VIM, WDR6, XPO1, XPO5, XPOT, XRCC5, XRCC6, YBX1, YWHAB, YWHAE, YWHAZ, ZMPSTE24, ZNG1F

Gene set: ALG1
ALG1, chitobiosyldiphosphodolichol beta-mannosyltransferase. The enzyme encoded by this gene catalyzes the first mannosylation step in the biosynthesis of lipid-linked oligosaccharides. This gene is mutated in congenital disorder of glycosylation type Ik. [provided by RefSeq, Dec 2008] (NCBI Entrez Gene Database, 56052)
Link: http://www.ncbi.nlm.nih.gov/gene/56052
